Joubert syndrome 25
Rattus norvegicus, Alliance of Genome Resources disease annotations

A Joubert syndrome characterized by delayed psychomotor development, oculomotor apraxia, and molar tooth sign on brain MRI that has material basis in homozygous or compound heterozygous mutation in the CEP104 gene on chromosome 1p36.

Identifier: DOID:0110994
Synonyms: JBTS25
Parent terms: is a Joubert syndrome
Evidence codes: IEA electronic annotation

Associated genes (1):
- Cep104 (centrosomal protein 104): implicated via orthology, IEA based on CEP104 (Hsa)
